# chr16 16300159 16368942

Organism: Homo sapiens
Source: miEAA, miRBase Cluster precursor

microRNAs (6):
- hsa-mir-3180-2
- hsa-mir-6511a-3
- hsa-mir-6770-2
- hsa-mir-3670-2
- hsa-mir-3179-2
- hsa-mir-6511a-2
